Organism: Macaca mulatta
Source: Gene Ontology annotations
Aspect: biological process
Evidence codes: IBA biological aspect of ancestor

Genes annotated directly (2):
- DSEL (dermatan sulfate epimerase like): involved in, IBA
- DSE (dermatan sulfate epimerase): involved in, IBA

Further genes annotated to more specific terms (26):
XYLT1, SLC35B2, CHPF, B3GALT6, ARSB, APRT, CHST3, CHST11, CHST12, CHST13, CHSY3, CSGALNACT2, GUSBA, CSGALNACT1, B3GAT3, XYLT2, CHPF2, HYAL4, CHST7, HEXB, CHSY1, UGDH, B3GAT2, B3GAT1, HYAL1,
PXYLP1

GO term: chondroitin sulfate proteoglycan metabolic process
The chemical reactions and pathways involving chondroitin sulfate proteoglycans, which consist of a core protein linked to a chondroitin sulfate glycosaminoglycan. The chondroitin sulfate chain is composed of the repeating disaccharide unit beta-(1,4)-D-glucuronic acid-beta-(1,3)-N-acetyl-D-galactosamine, the latter of which can be O-sulfated.
Identifier: GO:0050654
Synonyms: chondroitin sulfate proteoglycan metabolism; chondroitin sulphate proteoglycan metabolic process; chondroitin sulphate proteoglycan metabolism
Parent terms: is a proteoglycan metabolic process
Child terms with annotated genes: chondroitin sulfate proteoglycan catabolic process (6); chondroitin sulfate proteoglycan biosynthetic process (20)
